Organism: Macaca mulatta
Source: Gene Ontology annotations
Aspect: biological process
Evidence codes: IBA biological aspect of ancestor; IEA electronic annotation; ISS sequence or structural similarity

Genes annotated directly (2):
- MED1 (mediator complex subunit 1): involved in, IEA; ISS
- ZBED2 (zinc finger BED-type containing 2): involved in, IBA; IEA

Genes annotated directly: involved in, IEA (15):
TRIM16, FOXC1, DSP, SFN, PRKCH, MACROH2A1, PKP1, VDR, COPS3, NUMA1, MACROH2A2, NCOA3, DSG1, CYP27B1, ETV4

GO term: positive regulation of keratinocyte differentiation
Any process that activates or increases the frequency, rate or extent of keratinocyte differentiation.
Identifier: GO:0045618
Synonyms: up regulation of keratinocyte differentiation; up-regulation of keratinocyte differentiation; upregulation of keratinocyte differentiation
Parent terms: is a positive regulation of epidermal cell differentiation; is a regulation of keratinocyte differentiation; is a positive regulation of multicellular organismal process
Regulates: positively regulates keratinocyte differentiation
